Organism: Mus musculus
Source: Gene Ontology annotations
Aspect: cellular component
Evidence codes: IBA biological aspect of ancestor; IEA electronic annotation; ISO sequence orthology; ISS sequence or structural similarity

Genes annotated directly (8):
- Pam16 (presequence translocase-asssociated motor 16): part of, IEA
- Romo1 (reactive oxygen species modulator 1): part of, IBA; IEA; ISO
- Timm17a: part of, IEA; IBA; ISO
- Timm17b: part of, IEA; IBA; ISO
- Timm21: part of, IEA; ISS; IBA; ISO
- Timm23: part of, IEA; IBA; ISO
- Timm44: part of, IEA; ISO
- Timm50: part of, ISS; IBA; IEA; ISO

Further genes annotated to more specific terms (4):
Dnajc15, Dnajc19, Grpel1, Grpel2

GO term: TIM23 mitochondrial import inner membrane translocase complex
The protein transport machinery of the mitochondrial inner membrane that typically transports proteins that possess a matrix-targeting N-terminal presequence. The TIM23 complex contains three essential Tim proteins: Tim17 and Tim23 are thought to build a preprotein translocation channel while Tim44 interacts transiently with the matrix heat-shock protein Hsp70 to form an ATP-driven import motor.
Identifier: GO:0005744
Synonyms: mitochondrial inner membrane pre-sequence translocase complex; mitochondrial inner membrane presequence translocase complex; Tim23 complex
Parent terms: is a inner mitochondrial membrane protein complex
Child terms with annotated genes: PAM complex, Tim23 associated import motor (6)
